GO term: basal dendrite arborization
Species: Bos taurus
Database: Gene Ontology annotations
Description: The process in which the anatomical structures of a dendritic tree are generated on the basal neuron side and organized into dendritic branches.
Identifier: GO:0150020
Parent terms: is a dendrite arborization; is a basal dendrite morphogenesis
Aspect: biological process
Evidence codes: IEA electronic annotation

Genes annotated directly (1):
- TAOK2 (TAO kinase 2): involved in, IEA
